Mycobacterium Bisphosphoglycerate phosphoglycerate mutase (MycB gpmI)
Therapeutic Target Database, literature-reported target

Gene: MycB gpmI
Synonyms: gpmI; Phosphoglyceromutase; Phosphoglycerate mutase; IPGM; BPG-independent PGAM
Class: Intramolecular transferases
Function: Catalyzes the interconversion of 2-phosphoglycerate and 3-phosphoglycerate.

Drugs by highest clinical status
Investigative: Clorsulon (inhibitor); 3-Phosphoglyceric Acid (inhibitor); 2-Phosphoglyceric Acid (inhibitor)
